Organism: Homo sapiens
Source: miEAA, miRWalk GO mature

microRNAs (14):
hsa-let-7e-5p hsa-miR-1-3p hsa-miR-193b-3p hsa-miR-221-3p hsa-miR-222-3p hsa-miR-24-3p hsa-miR-26b-5p hsa-miR-296-3p hsa-miR-324-5p hsa-miR-34a-5p hsa-miR-484 hsa-miR-615-3p hsa-miR-92a-3p hsa-miR-93-5p

microRNA set: GO0006287 base excision repair gap filling
